impulsivity
Homo sapiens, Harmonizome dataset GeneRIF Biological Term Annotations

Set type: biological term
Association: gene-biological term associations from literature-supported statements describing functions of genes
Measurement: association by literature curation

Genes (23):
- AMBRA1 (autophagy and beclin 1 regulator 1)
- ANKK1 (ankyrin repeat and kinase domain containing 1)
- CHRNA3 (cholinergic receptor nicotinic alpha 3 subunit)
- CNR1 (cannabinoid receptor 1)
- COMT (catechol-O-methyltransferase)
- CYP2D6 (cytochrome P450 family 2 subfamily D member 6 (gene/pseudogene))
- DRD2 (dopamine receptor D2)
- DRD3 (dopamine receptor D3)
- DRD4 (dopamine receptor D4)
- FAAH (fatty acid amide hydrolase)
- HTR1A (5-hydroxytryptamine receptor 1A)
- HTR2A (5-hydroxytryptamine receptor 2A)
- HTR2B (5-hydroxytryptamine receptor 2B)
- MAOA (monoamine oxidase A)
- MAOB (monoamine oxidase B)
- NOS1 (nitric oxide synthase 1)
- NPSR1 (neuropeptide S receptor 1)
- NRXN3 (neurexin 3)
- SLC6A3 (solute carrier family 6 member 3)
- SLC6A4 (solute carrier family 6 member 4)
- SNAP25 (synaptosome associated protein 25)
- TPH2 (tryptophan hydroxylase 2)
- WFS1 (wolframin ER transmembrane glycoprotein)
